GO term: regulation of spindle attachment to meiosis I kinetochore
Species: Candida dubliniensis CD36
Database: Gene Ontology annotations
Description: Any process that modulates the frequency, rate or extent of attachment of spindle microtubules to kinetochore involved in homologous chromosome segregation.
Identifier: GO:1904967
Synonyms: regulation of attachment of spindle microtubules to kinetochore involved in homologous chromosome segregation; regulation of attachment of spindle microtubules to kinetochore involved in meiosis I; regulation of monopolar attachment; regulation of sister kinetochore mono-orientation
Parent terms: is a regulation of attachment of spindle microtubules to kinetochore; is a repair of kinetochore microtubule attachment defect; is a meiotic cell cycle process; is a regulation of reproductive process; part of meiotic metaphase I homologous chromosome alignment
Regulates: regulates spindle attachment to meiosis I kinetochore
Aspect: biological process
Evidence codes: IEA electronic annotation

Genes annotated directly (1):
- IPL1 (aurora kinase): acts upstream of or within, IEA
